B3GNT4
Homo sapiens, miEAA, NPInter mature

microRNAs (6):
hsa-miR-4262, hsa-miR-181d-5p, hsa-miR-181b-5p, hsa-miR-181c-3p, hsa-miR-138-2-3p, hsa-miR-181a-3p
